Organism: Rattus norvegicus
Source: Gene Ontology annotations
Aspect: biological process
Evidence codes: IBA biological aspect of ancestor; IEA electronic annotation; ISO sequence orthology; ISS sequence or structural similarity

Genes annotated directly (7):
- Arhgap17 (Rho GTPase activating protein 17): involved in, IBA
- Arhgap25 (Rho GTPase activating protein 25): involved in, IEA; ISO
- Arhgap29 (Rho GTPase activating protein 29): involved in, IBA
- Cd2ap (CD2-associated protein): involved in, ISS; ISO
- Gmip (Gem-interacting protein): involved in, IBA
- Sh3bp1 (SH3-domain binding protein 1): involved in, ISS; IBA; ISO
- Wnk1 (WNK lysine deficient protein kinase 1): acts upstream of or within, ISO

Genes annotated directly: involved in, ISO (5):
- Cyrib (CYFIP related Rac1 interactor B)
- Cgnl1 (cingulin-like 1)
- Slit2 (slit guidance ligand 2)
- Arhgap12 (Rho GTPase activating protein 12)
- Csnk1e (casein kinase 1, epsilon)

Further genes annotated to more specific terms (63):
- Timp2 (TIMP metallopeptidase inhibitor 2)
- Rasal3 (RAS protein activator like 3)
- Itga3 (integrin subunit alpha 3)
- Arhgap35 (Rho GTPase activating protein 35)
- Rasa2 (RAS p21 protein activator 2)
- Heg1 (heart development protein with EGF-like domains 1)
- Rasa4 (RAS p21 protein activator 4)
- Kank1 (KN motif and ankyrin repeat domains 1)
- Tgfb2 (transforming growth factor, beta 2)
- Mapkap1 (MAPK associated protein 1)
- Tnk1 (tyrosine kinase, non-receptor, 1)
- Ccdc125 (coiled-coil domain containing 125)
- Kctd10 (potassium channel tetramerization domain containing 10)
- Ripor2 (RHO family interacting cell polarization regulator 2)
- Rabgef1 (RAB guanine nucleotide exchange factor 1)
- Rasa3 (RAS p21 protein activator 3)
- Mir223 (microRNA 223)
- Ephb2 (Eph receptor B2)
- Spry1 (sprouty RTK signaling antagonist 1)
- Kctd13 (potassium channel tetramerization domain containing 13)
- Trim67 (tripartite motif-containing 67)
- Mir21 (microRNA 21)
- Flcn (folliculin)
- Spry4 (sprouty RTK signaling antagonist 4)
- Ripor1 (RHO family interacting cell polarization regulator 1)
- Chordc1 (cysteine and histidine rich domain containing 1)
- Spry2 (sprouty RTK signaling antagonist 2)
- Dab2ip (DAB2 interacting protein)
- Mfn2 (mitofusin 2)
- Spry3 (sprouty RTK signaling antagonist 3)
- Stmn3 (stathmin 3)
- Stambp (Stam binding protein)
- Dgkz (diacylglycerol kinase zeta)
- Rasal2 (RAS protein activator like 2)
- Rasal1 (RAS protein activator like 1)
- Adra1a (adrenoceptor alpha 1A)
- Lztr1 (leucine zipper like post translational regulator 1)
- Abl2 (ABL proto-oncogene 2, non-receptor tyrosine kinase)
- Tns3 (tensin 3)
- Arhgap30 (Rho GTPase activating protein 30)
- Scai (suppressor of cancer cell invasion)
- Arhgap44 (Rho GTPase activating protein 44)
- Mir29b2 (microRNA 29b-2)
- Syngap1 (synaptic Ras GTPase activating protein 1)
- Mir29b1 (microRNA 29b-1)
- Nup62 (nucleoporin 62)
- Nf1 (neurofibromin 1)
- Arhgap42 (Rho GTPase activating protein 42)
- Tnfaip1 (TNF alpha induced protein 1)
- Cul3 (cullin 3)
- Mir29b-3 (microRNA mir-29b-3)
- Wnt4 (Wnt family member 4)
- Bcl6 (BCL6, transcription repressor)
- Rasip1 (Ras interacting protein 1)
- Arhgap24 (Rho GTPase activating protein 24)
- Fbp1 (fructose-bisphosphatase 1)
- Myoc (myocilin)
- Itgb1 (integrin subunit beta 1)
- Git1 (GIT ArfGAP 1)
- Ppp2cb (protein phosphatase 2 catalytic subunit beta)
- Dlc1 (DLC1 Rho GTPase activating protein)
- Arap3 (ArfGAP with RhoGAP domain, ankyrin repeat and PH domain 3)
- Adra1b (adrenoceptor alpha 1B)

GO term: negative regulation of small GTPase mediated signal transduction
Any process that stops, prevents, or reduces the frequency, rate or extent of small GTPase mediated signal transduction.
Identifier: GO:0051058
Synonyms: down regulation of small GTPase mediated signal transduction; down-regulation of small GTPase mediated signal transduction; downregulation of small GTPase mediated signal transduction; negative regulation of small GTPase-mediated signal transduction
Parent terms: is a regulation of small GTPase mediated signal transduction; is a negative regulation of intracellular signal transduction
Regulates: negatively regulates small GTPase-mediated signal transduction
Child terms with annotated genes: negative regulation of ARF protein signal transduction (1); negative regulation of Rac protein signal transduction (9); negative regulation of Rho protein signal transduction (28); negative regulation of Ras protein signal transduction (28)
